# tether cell

Organism: Danio rerio
Source: Alliance of Genome Resources curated wild-type expression
Aspect: zebrafish anatomy

A specialized hair cell that has an elongated kinocilium upon which an otolith accretes. The tether cell then anchors the otolith in place.

Genes expressed here (1):
- myo7aa (myosin VIIAa): (Pharyngula:Prim-5, RNA in situ) PMID:10958658

Identifier: ZFA:0005565
Parent terms: is a hair cell
